Cell line expression cluster 28: Non-specific - Nuclear processes
Homo sapiens, Human Protein Atlas

Genes (266):
COQ3, TMEM181, BAG6, RREB1, PHF1, SERAC1, PRRC2A, TCP1, GINM1, TAF11, ABHD16A, NUDT3, SHPRH, KATNA1, GTF2H4, TBCC, RWDD1, SMPD2, MMUT, WTAP, MAD2L1BP, HEBP2, GOPC, TRMT11, MCM3,
SMIM13, SEC63, AARS2, SKIC2, SMIM8, YIPF3, RNF8, FIG4, CUTA, COX7A2, DOP1A, NUP43, DDX39B, PRIM2, FAM120B, AGPAT1, DXO, MMS22L, NOL7, AFG1L, LATS1, TMEM14C, SENP6, SFT2D1, HMGN4,
PAK1IP1, CLIC1, TUBB, MCM9, CIMIP3, PPP1R11, SRPK1, ZKSCAN4, TOMM6, EEF1E1, PPT2, SLC35B2, LYRM2, PEX3, FBXL4, DYNLT1, POLR1H, PBX2, TBP, CCNC, DAXX, MRPL18, SNX3, RARS2, PHF3,
HDDC2, MTRF1L, PHIP, LMBRD1, PHF10, FKBPL, CCHCR1, ERMARD, ZFAND3, KIFC1, OARD1, FOXP4, RPF2, ZBTB24, RNF5, RPL7L1, TSPYL1, BPHL, GTF3C6, RMND1, UBR2, TRIM26, CEP57L1, ZSCAN26, PGBD1,
QKI, MTO1, IGF2R, BYSL, SDHAF4, SMAP1, TBC1D22B, ATAT1, ASF1A, ASCC3, MRPL2, PPIL4, TSPYL4, REV3L, PFDN6, PCMT1, NUP153, PEX6, C6orf89, HSP90AB1, WDR46, RIPK1, ZSCAN9, ABRACL, FUCA2,
HDAC2, CUL7, POLR1C, NDUFAF4, LEMD2, ACAT2, ECHDC1, C6orf132, MDC1, GTF2H5, FAM8A1, ILRUN, PSMG4, SNX14, TRIM39, WHR1, SNRPC, MCUR1, CDC40, KLHDC3, GPANK1, DHX16, C6orf47, ABCF1, CMTR1,
SCAF8, MAP3K4, SYNCRIP, GMNN, BCLAF1, ARID1B, TAB2, MPC1, USP45, BRPF3, TULP4, MDN1, ZKSCAN8P1, NELFE, C6orf120, VTA1, TCF19, KHDC1, CDC5L, BLOC1S5, PPIL1, DTNBP1, LTV1, CENPQ, TFB1M,
CD164, MARCKS, PSMB1, ENSG00000272980, SRF, REPS1, TMEM242, PGM3, ORC3, UQCC2, UNC5CL, NFKBIL1, MED20, SNRNP48, HACE1, FRS3, WDR27, CENPW, FANCE, GNL1, EHMT2, SMIM29, DEK, TTK, CDYL,
MRPS18B, NFYA, RIOK1, CEP162, ATF6B, UTRN, ABCC10, BTN2A1, ZKSCAN8, BICRAL, WRNIP1, DNPH1, MED23, RPP40, RANBP9, MRS2, PEX7, MRPS18A, XPO5, CEP43, HECA, ZSCAN16, SAYSD1, RXRB, SF3B5,
RNF146, HINT3, C6orf62, FAM135A, ZNF292, MTFR2, MTCH1, RING1, TMEM63B, PEX39, FBXO5, PREP, HBS1L, CSNK2B, TAF8, SLC35B3, BEND3, LSM2, LYRM4, ABT1, UFL1, SIRT5, VARS1, IBTK, ZUP1,
CUL9, RRP36, ZBTB22, ZNF76, MRPS10, FBXO9, MRPL14, AHI1, E2F3, BRD2, ZSCAN12, PDCD2, CCDC28A, PPP2R5D, TSTD3P, MEA1
